# Eicosanoids

Organism: Homo sapiens
Source: Harmonizome dataset Reactome Pathways 2024
Set type: pathway
Association: protein-pathway associations from curated pathways
Measurement: association by literature curation

Genes (12):
CYP4A11, CYP4A22, CYP4B1, CYP4F11, CYP4F12, CYP4F2, CYP4F22, CYP4F3, CYP4F8, CYP8B1, PTGIS, TBXAS1

Link: https://reactome.org/PathwayBrowser/#/R-HSA-211979
